Organism: Gallus gallus
Source: miEAA, miRBase Seed family mature

microRNAs (1):
- gga-miR-12247-5p

microRNA set: CCGGGGU
